# L-selenocysteine biosynthetic process

Organism: Pseudomonas aeruginosa PAO1
Source: Gene Ontology annotations
Aspect: biological process
Evidence codes: IBA biological aspect of ancestor; IEA electronic annotation; ISS sequence or structural similarity

The chemical reactions and pathways resulting in the formation of L-selenocysteine, an essential component of glutathione peroxidase and some other proteins.

Genes annotated directly (3):
- selA (selenocysteine synthase): involved in, IBA
- selD (selenide, water dikinase): involved in, IEA; IBA; ISS PMID:2405383
- serS (serine--tRNA ligase): involved in, IEA

Identifier: GO:0016260
Synonyms: selenocysteine anabolism; selenocysteine biosynthesis; selenocysteine formation; selenocysteine synthesis
Parent terms: is a amino acid biosynthetic process; is a modified amino acid biosynthetic process; is a proteinogenic amino acid biosynthetic process
